stomach
Homo sapiens, Harmonizome dataset TISSUES Curated Tissue Protein Expression Evidence Scores

A dilatation of the alimentary canal of a vertebrate communicating anteriorly with the esophagus and posteriorly with the duodenum. (BRENDA Tissue and Enzyme Source Ontology, BTO_0001307)

Set type: tissue
Association: protein-tissue associations by integrating evidence from manual literature curation
Measurement: association by literature curation

Genes (287):
ZDHHC14, PGC, HADHB, FOXA3, LDHA, VSIG1, MS4A12, NTN4, TMCO1, RHBDL2, SLC44A3, AMIGO2, SPAG16, CCKAR, H3C6, WDR48, CBLIF, PGGHG, A4GNT, TP53I3, GTF2H2C, SDC4, GEMIN8, PLXNB1, ZNF438,
TMEM35A, SUMF1, TFF2, ACSL4, EIF3D, LRRCC1, SERF2, CDK5RAP1, LNPK, SLC71A1, H3C3, ZNF195, H3C1, CEP76, GPHRB, TRAF1, NAA15, TFF1, TSPAN13, PPHLN1, CAPZA1, ADH7, BCAP31, ACTG2, HRH2,
ASB13, CDC23, USP47, ALDH3A1, KYAT3, DDX27, HSD3B7, TCF7L2, CDCA7, H2BC12, DDX19B, CACHD1, GLP2R, FGFR2, PIK3R6, RARRES2, H3C10, HERC6, FOXO3, TNFAIP8, PLEKHB1, OSER1, PGA4, GAST, SEPTIN1,
CLPTM1L, HLA-DRB5, CTNNAL1, LGALS4, CTSE, H3C11, TAOK3, HDHD5, EMC3, KRTCAP2, DUSP6, EMCN, ABLIM3, STC1, TMTC1, CTAG2, ATF7IP2, MLNR, MDM4, TACC1, SMC6, SNX33, DIABLO, STK33, ELN,
SLC44A4, CIAO1, GKN1, DDX55, ARMC1, BCHE, GPHRA, TACR2, STEAP4, TCEAL3, GTF3C6, MPPED2, SENP1, GOLGA4, NAALADL2, GLP1R, JMJD6, UBE2E3, PPP2R3C, KLRK1, UBAP1, DENND3, VIM, SULT1C2, PPA2,
ACOT7, TUBD1, PPM1B, ASB2, CYP2C18, ENO1, ACAD11, GTF2F1, GSDMA, CNPY2, CRISP3, REC8, CD320, NLRP2, MUC6, SNX16, AACS, SNX7, PGA3, TMEM106B, CASP9, PPP1R15B, ABHD2, CD164, CHRFAM7A,
PQBP1, VMA12, VPS45, LGALS3, WFDC1, CENPW, KDELR3, YIPF4, NCBP3, IL32, OLFML3, CMAS, FA2H, AIDA, CHRNA7, TJP3, RAB11FIP1, CAPN9, SYNGR2, SLFN13, CLU, BRI3, URGCP, TNRC6A, CCN4,
FLOT1, SLC9A8, H3C2, ZNF385B, ACTA2, TLCD3A, TMEM214, INPP5B, MAIP1, DDAH1, TMEM68, POPDC2, NSUN5P2, PTPN23, SLC66A3, USP38, HOXB7, C11orf52, FABP1, TERT, H3C12, FAM87A, SURF1, SEC11A, MYO15B,
CD274, PHYKPL, EPHB2, PRSS1, SLC9A4, ATG16L2, HSDL2, LGALS9B, BTBD10, PLAAT4, GHRL, PLSCR4, DDX19A, NRXN3, PTCD3, UBLCP1, EIF3K, NENF, ZNF616, H3C7, MUCL3, DPYS, THAP1, CA7, MARS1,
H3C8, TPM2, DHX40, WSCD1, BACE2, TOR3A, AKAP9, RRP7A, PRICKLE4, NDFIP1, EFCAB7, NXPE2, PGM2, GALNT2, PLA2G5, TC2N, C19orf12, LIPF, COPA, CENPQ, C14orf39, DUS2, MRPL35, TMEM163, ZFAND1,
C1orf116, WDR13, GALNT14, NME4, PUS7L, MFF, KCMF1, B3GNT3, CAMKK2, CTSB, EDN2, PARD3B, NPTN, CADM2, GID8, TMEM39A, CCDC80, GKN2, GOT2, CCDC88C, ISOC2, ST8SIA1, MAPKAP1, CNTLN, FAM234A,
LGALS9, LZIC, ARID1A, H3C4, CADPS2, PNPLA7, GALNT6, TRAF2, SLC44A2, CCKBR, CHGA, CALCOCO2
